Relations of Homo sapiens NDOR1 in MSigDB transcription factor motif sets, through Pathway Commons

NDOR1 has its expression controlled by FOXN1.